Organism: Pseudomonas aeruginosa PAO1
Source: Gene Ontology annotations
Aspect: molecular function
Evidence codes: IBA biological aspect of ancestor; IEA electronic annotation

Genes annotated directly (1):
- ispF: enables, IEA; IBA

GO term: 2-C-methyl-D-erythritol 2,4-cyclodiphosphate synthase activity
Catalysis of the reaction: 4-CDP-2-C-methyl-D-erythritol 2-phosphate = 2-C-methyl-D-erythritol 2,4-cyclic diphosphate + CMP.
Identifier: GO:0008685
Synonyms: MECP synthase activity
Parent terms: is a phosphorus-oxygen lyase activity
